Organism: Homo sapiens
Source: Probes & Drugs

Targets (8):
- CDC42BPB (CDC42 binding protein kinase beta): inhibitor; biochemical pActivity 5.71
- GRK2 (G protein-coupled receptor kinase 2): biochemical pActivity 4.5
- GRK5 (G protein-coupled receptor kinase 5): biochemical pActivity 4.4
- PRKX (protein kinase cAMP-dependent X-linked catalytic subunit): inhibitor; biochemical pActivity 5.66
- ROCK1 (Rho associated coiled-coil containing protein kinase 1): inhibitor; biochemical pActivity 6.56; cellular pActivity 8.1
- ROCK2 (Rho associated coiled-coil containing protein kinase 2): inhibitor; biochemical pActivity 6.61
- RPS6KA1 (ribosomal protein S6 kinase A1): biochemical pActivity 7.05
- RPS6KB1 (ribosomal protein S6 kinase B1): biochemical pActivity 6.23

Compound: GSK466317A
